Organism: Danio rerio
Source: Gene Ontology annotations
Aspect: biological process
Evidence codes: IBA biological aspect of ancestor; IEA electronic annotation

Genes annotated directly (4):
- ctu2 (cytosolic thiouridylase subunit 2 homolog (S. pombe)): involved in, IEA
- urm1 (ubiquitin related modifier 1): involved in, IBA; IEA
- ctu1 (cytosolic thiouridylase subunit 1 homolog (S. pombe)): involved in, IEA
- mocs3 (molybdenum cofactor synthesis 3): involved in, IBA

GO term: protein urmylation
Covalent attachment of the ubiquitin-like protein URM1 to another protein.
Identifier: GO:0032447
Parent terms: is a protein modification by small protein conjugation
